TIGD1 (tigger transposable element derived 1)
Homo sapiens, ChEA3 tissue library, circulatory

Content: genes co-expressed with the factor in samples of this tissue

Co-expressed genes (300):
IGFL4, ERVW-1, CCDC125, TTC34, AKR1B15, B4GALNT2, UNC80, CYB5R4, GOLGA2P5, FGF13, LHFPL5, OLA1P3, RP11-646I6.3, STK33, SPATA6L, NXNL2, AL023806.1, ZNF670-ZNF695, SERPINA10, DDHD1, CTD-2554C21.2, SHPRH, ZBTB37, RP11-308D16.2, RP11-124L9.2,
CAPS2, EPPIN, HELB, RP11-9J18.1, TPH2, DELEC1, BMS1P1, PFN1P2, ACSM2A, ZNF37A, RP11-484L7.2, POU5F2, AP3B2, ZNF233, SMG1, C4BPB, AC008072.1, DYNAP, ASB4, CCDC30, TRAPPC3L, GALR1, SMAD2, TMC2, PHC3,
ZNF445, FAM47E, UBN2, RP11-203I2.2, KLRD1, GADL1, MKLN1, RP11-453N18.1, KMT2C, CTD-2311M21.2, KIAA2012, KLF8, MBD5, RPAP2, PCDHA4, EYS, VNN3P, LINC02898, CHP2, CLN5, ADH4, CFL1P1, ZNF562, POLR1HASP, UTS2B,
NUDT16L2P, TEX9, CARINH, ZNF154, KCNJ13, ATP10B, MTRFR, GOLGA2P11, GLB1L3, AGO3, ANKLE1, NOPCHAP1, N4BP2L2, APOL4, CFAP69, EFCAB13, ZC3H11D, SCART1, ARID1B, AC024560.3, ZNF814, NPAP1, HLA-L, ANKRD20A19P, ZEB2,
KIAA0825, ASPA, MAK, PGBD2, TAS2R64P, CFLAR, DGKH, FNTA, TMEM229B, MAGI2, PARP15, GPR155, DPY19L2P2, CYB5R5, AC073333.1, CCDC171, GPR18, KCNB1, ZNF439, ZNF280D, BLOC1S6, RP11-455G16.1, SULT1C5P, RP11-124L9.1, KANSL1L,
ZNF529, TEX35, CCDC148, AC092881.1, DMTF1, ANKRD36BP2, BAZ2B, SPDYE5, RP11-153M7.3, RDH16, LPP, FAR2P2, RP11-226E21.4, RP11-504P24.3, CDKL5, FAM241A, BRWD1, RP11-1023L17.1, RP11-33B1.1, SMG1P3, ZDHHC15, MPV17L, ZNF37BP, INTS6, SZT2,
MUC20, CCDC122, TMEM45A, ADGB, CYP46A1, RP11-386I23.1, LRRTM2, PDE6A, EFCAB5, ZNF347, PUS7L, INO80D, ATAD2B, ZNF44, ACSM2B, ABHD12B, NUFIP2, CC2D2B, STARD9, KCNV1, ZNF506, SHC4, NEDD4, RP11-22B10.3, ZNF546,
PPP5D1P, ZNF471, STK3, WTIP, ADAM32, ZBTB44, ODF2L, DLEU1, MYORG, FMO5, PRDM5, NPIPB5, HTN1, SYT15, RASEF, XRCC2, CLEC4E, AL136097.1, ATXN3, LRCH3, ACSBG1, AP002962.1, SHOC1, MON2, OPRM1,
GPATCH2L, TAC4, LECT2, MTO1, WDPCP, NPIPB4, ZNF480, TAS2R30, SHISA9, LASP1NB, COA1, NFX1, SPEF2, FAM151B, REV3L, ZBTB25, FTO, USF3, EFHC1, ABO, PTAR1, L2HGDH, SYNE2, EFCAB6, ZSCAN30,
ZNF264, OR11A1, ZNF431, OPHN1, ZNF440, LNPEP, NPIPB9, KYNU, CCDC83, CYSLTR1, ZNF235, ORC4, ANKEF1, KPNA5, MIPOL1, INSYN2A, RP11-749H20.3, NAIP, CRLF3, ADCY2, GRIA1, TET2, HAPSTR1, INTU, MYSM1,
RP11-231N9.1, AACSP1, VPS13C, ZNF207, NF1, RP11-157K17.5, C12orf76, ZNF708, PTEN, PATE4, B3GAT1, SLC6A20, NOTCH2NLA, USP45, TBL1XR1, SPDYE16, ATXN7, SSBP2, SMG1P1, PTGR2, TSHZ2, GRK3, ZNF782, NKTR, ZNF788P,
SCAF11, GCSAML, MYO9A, CALB1, CECR7, RP11-848G14.5, HMBOX1, ZNF655, WFDC1, WASH5P, ZFP14, USP34, ARID2, CD38, ZNF621, WHAMMP3, RP3-449O17.1, RP5-1063M23.3, TTC7B, C2CD3, RLIMP1, TMEM14EP, SLC71A3P, DICER1, ZNF774
